# negative regulation of telomere maintenance via telomerase (GO:0032211)

Organism: Mus musculus
Source: miEAA, GO Annotations mature

microRNAs (1):
- mmu-miR-195a-5p
